# UFM1 conjugating enzyme activity

Organism: Xenopus tropicalis
Source: Gene Ontology annotations
Aspect: molecular function
Evidence codes: IEA electronic annotation

Isoenergetic transfer of UFM1 from one protein to another via the reaction X-UFM1 + Y = Y-UFM1 + X, where both the X-UFM1 and Y-UFM1 linkages are thioester bonds between the C-terminal amino acid of UFM1 and a sulfhydryl side group of a cysteine residue.

Genes annotated directly (1):
- ufc1 (ubiquitin-fold modifier conjugating enzyme 1): enables, IEA

Identifier: GO:0061657
Parent terms: is a ubiquitin-like protein conjugating enzyme activity; is a UFM1 transferase activity
